Organism: Homo sapiens
Source: Harmonizome dataset COMPARTMENTS Text-mining Protein Localization Evidence Scores
Set type: cellular component
Association: protein-cellular component associations from automated text-mining of biomedical literature
Measurement: association by text-mining

Genes (17):
KIF1A, GOLGA4, CKAP5, TPX2, CENPE, KIF11, NUMA1, EEA1, AURKB, DCTN1, CCNB1, CALM3, CALM1, CALM2, CALB2, LAMP1, TUBA1A

Set: polar microtubule
Any of the spindle microtubules that come from each pole and overlap at the spindle midzone. This interdigitating structure consisting of antiparallel microtubules is responsible for pushing the poles of the spindle apart. (Gene Ontology, GO_0005827)
